contiguous
Homo sapiens, Harmonizome dataset GeneRIF Biological Term Annotations

Set type: biological term
Association: gene-biological term associations from literature-supported statements describing functions of genes
Measurement: association by literature curation

Genes (44):
MLANA ABCD1 GAA SLC34A1 E2F1 EYA1 AZF1 OGT SRRM1 STK11 EGFR CREBBP NDEL1 JBS GBP2 SCN5A ALDH3A2 SPRY2 ZIC2 NSD1 TSC2 CDKN2A TP53 AVPR2 NKX2-1
RCN1 OTC NOTCH1 BCAP31 SRPK1 FGB GK NOS3 LRRFIP2 ARHGAP4 NCAM1 GCK PKD1 CYBB GPC5 TRPV1 NR0B1 STAT5A F12
